Gene list: 18668134-SuppTable6
Species: Homo sapiens
Database: Harmonizome dataset GeneSigDB Published Gene Signatures
Study: PMID:18668134
Link: http://genesigdb.org/genesigdb/signaturedetail.jsp?signatureId=18668134-SuppTable6
Set type: PubMedID
Association: gene-PubMedID associations by PubMedID of publication reporting gene signature
Measurement: association by data aggregation

Genes (9):
- HOXA1 (homeobox A1)
- HOXA10 (homeobox A10)
- HOXA2 (homeobox A2)
- HOXA3 (homeobox A3)
- HOXA4 (homeobox A4)
- HOXA5 (homeobox A5)
- HOXA7 (homeobox A7)
- HOXA9 (homeobox A9)
- MEIS1 (Meis homeobox 1)
